Organism: Candida albicans SC5314
Source: Gene Ontology annotations
Aspect: biological process
Evidence codes: IEA electronic annotation

Genes annotated directly: acts upstream of or within, IEA (4):
- CAT1 (catalase A)
- GPX31
- TSA1 (thioredoxin peroxidase)
- TSA1B (Tsa1bp)

GO term: cellular detoxification of hydrogen peroxide
Any process that reduces or removes the toxicity of hydrogen peroxide in a cell. These include transport of hydrogen peroxide away from sensitive areas and to compartments or complexes whose purpose is sequestration.
Identifier: GO:0061692
Parent terms: is a detoxification of hydrogen peroxide; is a cellular oxidant detoxification; part of cellular response to hydrogen peroxide
